Organism: Canis lupus familiaris
Source: Gene Ontology annotations
Aspect: molecular function
Evidence codes: IEA electronic annotation

Genes annotated directly (1):
- PTDSS2 (phosphatidylserine synthase 2): enables, IEA

GO term: CDP-diacylglycerol-serine O-phosphatidyltransferase activity
Catalysis of the reaction: CDP-diacylglycerol + L-serine = CMP + O-sn-phosphatidyl-L-serine.
Identifier: GO:0003882
Parent terms: is a CDP-alcohol phosphatidyltransferase activity
